anterior inner longitudinal muscle right
Caenorhabditis elegans, Alliance of Genome Resources curated wild-type expression

Anterior inner longitudinal male muscle

Identifier: WBbt:0003785
Parent terms: is a inner longitudinal muscle

Genes expressed here (1):
- unc-45 (UNC-45/Cro1/She4 central domain-containing protein): (Nematoda Life Stage, in situ reporter) PMID:10648570
